BCR-ABL1/BCR/ABL
Homo sapiens, PTMsigDB

Category: kinase substrate sites curated by PhosphoSitePlus

Substrates and sites (9):
- RAD51 (RAD51 recombinase): Y315
- GRB2 (growth factor receptor bound protein 2): Y209
- ABL1 (ABL proto-oncogene 1, non-receptor tyrosine kinase): Y257; Y253; Y232
- RAD52 (RAD52 DNA repair protein): Y104
- CHCHD2 (coiled-coil-helix-coiled-coil-helix domain containing 2): Y99
- LASP1 (LIM and SH3 protein 1): Y171
- RHOA (ras homolog family member A): Y66; Y34
- CRKL (CRK like proto-oncogene, adaptor protein): Y207
- BCR (BCR activator of RhoGEF and GTPase): Y177; Y360; Y328; Y283
